GO term: polysaccharide binding
Species: Danio rerio
Database: Gene Ontology annotations
Description: Binding to a polysaccharide, a polymer of many (typically more than 10) monosaccharide residues linked glycosidically.
Identifier: GO:0030247
Parent terms: is a carbohydrate binding
Child terms with annotated genes: glycogen binding (8); starch binding (3)
Aspect: molecular function
Evidence codes: IDA direct assay; IEA electronic annotation

Genes annotated directly (1):
- pomk (protein O-mannose kinase): enables, IDA PMID:27879205

Genes annotated directly: enables, IEA (6):
- enpp2 (ectonucleotide pyrophosphatase/phosphodiesterase 2)
- prg4b (proteoglycan 4b)
- epm2a (EPM2A glucan phosphatase, laforin)
- vtnb (vitronectin b)
- enpp2l (ectonucleotide pyrophosphatase/phosphodiesterase 2-like)
- prg4a (proteoglycan 4a)

Further genes annotated to more specific terms (9):
- stbd1 (starch binding domain 1)
- ppp1r3ca (protein phosphatase 1, regulatory subunit 3Ca)
- ppp1r3b (protein phosphatase 1, regulatory subunit 3B)
- gpcpd1 (glycerophosphocholine phosphodiesterase 1)
- ppp1r3g (protein phosphatase 1 regulatory subunit 3G)
- ppp1r3db (protein phosphatase 1, regulatory subunit 3Db)
- ppp1r3da (protein phosphatase 1, regulatory subunit 3Da)
- ppp1r3c2a (protein phosphatase 1 regulatory subunit 3C2, duplicate a)
- ppp1r3cb (protein phosphatase 1, regulatory subunit 3Cb)
